Gene list: Holt-Oram syndrome
Species: Homo sapiens
Database: Enrichr library DisGeNET
Set type: genes associated with a disease
Resource: https://www.disgenet.org

Genes (18):
- BCL2 (BCL2 apoptosis regulator)
- BMP4 (bone morphogenetic protein 4)
- GJA5 (gap junction protein alpha 5)
- KLF13 (KLF transcription factor 13)
- LMNA (lamin A/C)
- MET (MET proto-oncogene, receptor tyrosine kinase)
- NKX2-5 (NK2 homeobox 5)
- RASSF1 (Ras association domain family member 1)
- SALL4 (spalt like transcription factor 4)
- SMOC1 (SPARC related modular calcium binding 1)
- SRSF2 (serine and arginine rich splicing factor 2)
- TAFAZZIN (tafazzin, phospholipid-lysophospholipid transacylase)
- TBX1 (T-box transcription factor 1)
- TBX5 (T-box transcription factor 5)
- TFAP2B (transcription factor AP-2 beta)
- TGFB2 (transforming growth factor beta 2)
- TPR (translocated promoter region, nuclear basket protein)
- TRIM66 (tripartite motif containing 66)
